BUPRENORPHINE
Homo sapiens, Harmonizome dataset DGIdb Drug Targets 2026

A morphinane alkaloid that is 7,8-dihydromorphine 6-O-methyl ether in which positions 6 and 14 are joined by a -CH2CH2- bridge, one of the hydrogens of the N-methyl group is substituted by cyclopropyl, and a hydrogen at position 7 is substituted by a 2-hydroxy-3,3-dimethylbutan-2-yl group. (Chemical Entities of Biological Interest Ontology, CHEBI_3216)

Link: https://dgidb.org/results?searchType=drug&searchTerms=BUPRENORPHINE
Set type: drug
Association: protein-drug associations by data aggregation and curation
Measurement: association by data aggregation

Genes (9):
- SLC39A10 (solute carrier family 39 member 10)
- ADAMTSL2 (ADAMTS like 2)
- ARRB2 (arrestin beta 2)
- OPN4 (opsin 4)
- SLC6A3 (solute carrier family 6 member 3)
- OPRK1 (opioid receptor kappa 1)
- SLC6A4 (solute carrier family 6 member 4)
- OPRM1 (opioid receptor mu 1)
- OPRD1 (opioid receptor delta 1)
